GO term: 4-galactosyl-N-acetylglucosaminide 3-alpha-L-fucosyltransferase activity
Species: Sus scrofa
Database: Gene Ontology annotations
Description: Catalysis of the reaction: GDP-beta-L-fucose + beta-D-galactosyl-(1,4)-N-acetyl-D-glucosaminyl-R = GDP + 1,4-beta-D-galactosyl-(1,4)-[alpha-L-fucosyl-(1,3)]-N-acetyl-D-glucosaminyl-R.
Identifier: GO:0017083
Synonyms: galactoside 3-L-fucosyltransferase activity
Parent terms: is a alpha-(1->3)-fucosyltransferase activity
Aspect: molecular function
Evidence codes: IBA biological aspect of ancestor; IEA electronic annotation

Genes annotated directly (4):
- LOC100513844 (3-galactosyl-N-acetylglucosaminide 4-alpha-L-fucosyltransferase FUT3): enables, IEA; IBA
- FUT4 (fucosyltransferase 4): enables, IEA; IBA
- FUT7 (fucosyltransferase 7): enables, IBA; IEA
- FUT9 (fucosyltransferase 9): enables, IEA; IBA
